# NCIN87-stomach

Organism: Homo sapiens
Source: Enrichr library Achilles fitness
Set type: genes whose shRNA knockdown changes the fitness of a cancer cell line more than in other lines
Resource: http://www.broadinstitute.org/achilles

Fitness increased (102):
ZNF79 CDAN1 PPP6C INSM2 TEC ATP1B1 TMEM33 PIK3R1 NUMB EPAS1 ZFP36L2 KRTAP10-5 PAWR CIAO1 PPRC1 EPB41L1 GSR KRT5 PARP16 NUP58 ACHE HMSD ATF7 STAT5A LPAR1
MS4A4A ZNF124 LEO1 PARP6 HAS1 BRD4 PRCP FURIN RHCE PCSK9 STS KCNK10 SEC24C NQO1 GFUS ABCB11 CLXN H4C16 ADAM17 TGIF1 SLC31A1 ABCC8 GPR32 RNASE4 URI1
STX6 SIRPA NAPG IL20 CHD1 ART5 FKBP9 MCHR1 ATP1A1 CXCR6 GPR19 IGBP1P1 ELAVL1 CAMKV ACTL8 TXNDC5 B3GNT5 ALDH1B1 SRCAP IGFBP5 RPS4X MTHFD1 EIF3E RAB5B OLFM1
ADAM21 KRT1 SMARCA4 RGS16 FPGS DMBX1 HMOX2 TRIM7 ITGB3BP DBH GABRQ ACYP1 ADAMTS1 F11R U2SURP PLA2G7 ZNF107 BCCIP HNRNPH3 IGBP1 RAB31 BLOC1S5-TXNDC5 SUB1 ELF1 GPN3
CYBA H1-10

Fitness decreased (124):
- ABCC3 (ATP binding cassette subfamily C member 3)
- ADRM1 (ADRM1 26S proteasome ubiquitin receptor)
- AGAP3 (ArfGAP with GTPase domain, ankyrin repeat and PH domain 3)
- AIRE (autoimmune regulator)
- ANKRD17 (ankyrin repeat domain 17)
- AP3D1 (adaptor related protein complex 3 subunit delta 1)
- APC (APC regulator of Wnt signaling pathway)
- ARF4 (ARF GTPase 4)
- ARHGAP15 (Rho GTPase activating protein 15)
- ATP5F1A (ATP synthase F1 subunit alpha)
- BCL2L1 (BCL2 like 1)
- CAMK1G (calcium/calmodulin dependent protein kinase IG)
- CBLL1 (Cbl proto-oncogene like 1)
- CCR10 (C-C motif chemokine receptor 10)
- CD72 (CD72 molecule)
- CDC37 (cell division cycle 37, HSP90 cochaperone)
- CDH3 (cadherin 3)
- CLASP1 (cytoplasmic linker associated protein 1)
- COPS5 (COP9 signalosome subunit 5)
- COX4I1 (cytochrome c oxidase subunit 4I1)
- CPN1 (carboxypeptidase N subunit 1)
- CSE1L (chromosome segregation 1 like)
- CST11 (cystatin 11)
- CTNNB1 (catenin beta 1)
- CYP11A1 (cytochrome P450 family 11 subfamily A member 1)
- DLX1 (distal-less homeobox 1)
- EIF2B3 (eukaryotic translation initiation factor 2B subunit gamma)
- EIF2B4 (eukaryotic translation initiation factor 2B subunit delta)
- EIF4A3 (eukaryotic translation initiation factor 4A3)
- ERBIN (erbb2 interacting protein)
- GAK (cyclin G associated kinase)
- GGT1 (gamma-glutamyltransferase 1)
- GGT2P (gamma-glutamyltransferase 2, pseudogene)
- GGT3P (gamma-glutamyltransferase 3 pseudogene)
- GGTLC1 (gamma-glutamyltransferase light chain 1)
- GGTLC2 (gamma-glutamyltransferase light chain 2)
- GJB1 (gap junction protein beta 1)
- GPR35 (G protein-coupled receptor 35)
- GPS1 (G protein pathway suppressor 1)
- GTF2A1L (general transcription factor IIA subunit 1 like)
- GTSE1 (G2 and S-phase expressed 1)
- HIBCH (3-hydroxyisobutyryl-CoA hydrolase)
- HMGCS1 (3-hydroxy-3-methylglutaryl-CoA synthase 1)
- HOXA6 (homeobox A6)
- HOXC8 (homeobox C8)
- HTR1D (5-hydroxytryptamine receptor 1D)
- IARS2 (isoleucyl-tRNA synthetase 2, mitochondrial)
- ICAM4 (intercellular adhesion molecule 4 (Landsteiner-Wiener blood group))
- IMPACT (impact RWD domain protein)
- IQGAP1 (IQ motif containing GTPase activating protein 1)
- IRF8 (interferon regulatory factor 8)
- JUP (junction plakoglobin)
- KMT2C (lysine methyltransferase 2C)
- KRTAP23-1 (keratin associated protein 23-1)
- LEFTY1 (left-right determination factor 1)
- LPAR4 (lysophosphatidic acid receptor 4)
- LSM2 (LSM2 homolog, U6 small nuclear RNA and mRNA degradation associated)
- LTB4R (leukotriene B4 receptor)
- LUZP4 (leucine zipper protein 4)
- MATN3 (matrilin 3)
- MBD1 (methyl-CpG binding domain protein 1)
- MCTP1 (multiple C2 and transmembrane domain containing 1)
- NCBP2 (nuclear cap binding protein subunit 2)
- NDUFA10 (NADH:ubiquinone oxidoreductase subunit A10)
- NGB (neuroglobin)
- NID1 (nidogen 1)
- NUP155 (nucleoporin 155)
- OGFOD2 (2-oxoglutarate and iron dependent oxygenase domain containing 2)
- OR8A1 (olfactory receptor family 8 subfamily A member 1)
- PAFAH1B1 (platelet activating factor acetylhydrolase 1b regulatory subunit 1)
- PAQR3 (progestin and adipoQ receptor family member 3)
- PIK3CA (phosphatidylinositol-4,5-bisphosphate 3-kinase catalytic subunit alpha)
- PNPLA5 (patatin like domain 5, triacylglycerol lipase)
- POU2AF1 (POU class 2 homeobox associating factor 1)
- PPFIA3 (PPFI scaffold protein A3)
- PRPF38B (pre-mRNA processing factor 38B)
- PSMB6 (proteasome 20S subunit beta 6)
- PTPN11 (protein tyrosine phosphatase non-receptor type 11)
- PYROXD1 (pyridine nucleotide-disulphide oxidoreductase domain 1)
- RAB36 (RAB36, member RAS oncogene family)
- RAB6B (RAB6B, member RAS oncogene family)
- RALBP1 (ralA binding protein 1)
- RECQL4 (RecQ like helicase 4)
- RRM2 (ribonucleotide reductase regulatory subunit M2)
- S100A4 (S100 calcium binding protein A4)
- SBNO1 (strawberry notch homolog 1)
- SEC22C (SEC22 homolog C, vesicle trafficking protein)
- SF3A3 (splicing factor 3a subunit 3)
- SFXN2 (sideroflexin 2)
- SGPL1 (sphingosine-1-phosphate lyase 1)
- SKA2 (spindle and kinetochore associated complex subunit 2)
- SLC10A5 (solute carrier family 10 member 5)
- SNRNP27 (small nuclear ribonucleoprotein U4/U6.U5 subunit 27)
- SNRPC (small nuclear ribonucleoprotein polypeptide C)
- SOS1 (SOS Ras/Rac guanine nucleotide exchange factor 1)
- SRP19 (signal recognition particle 19)
- SRSF3 (serine and arginine rich splicing factor 3)
- SRSF7 (serine and arginine rich splicing factor 7)
- SSBP4 (single stranded DNA binding protein 4)
- STX12 (syntaxin 12)
- SYT13 (synaptotagmin 13)
- TAP2 (transporter 2, ATP binding cassette subfamily B member)
- TBC1D8B (TBC1 domain family member 8B)
- TCF20 (transcription factor 20)
- TGFB1 (transforming growth factor beta 1)
- TGM5 (transglutaminase 5)
- THOC6 (THO complex subunit 6)
- TRIM23 (tripartite motif containing 23)
- TRIM24 (tripartite motif containing 24)
- TRIM51 (tripartite motif-containing 51)
- TUBB4B (tubulin beta 4B class IVb)
- UBR5 (ubiquitin protein ligase E3 component n-recognin 5)
- UGT1A1 (UDP glucuronosyltransferase family 1 member A1)
- USP34 (ubiquitin specific peptidase 34)
- WNT10B (Wnt family member 10B)
- WNT2B (Wnt family member 2B)
- WWTR1 (WW domain containing transcription regulator 1)
- ZBTB18 (zinc finger and BTB domain containing 18)
- ZNF12 (zinc finger protein 12)
- ZNF211 (zinc finger protein 211)
- ZNF579 (zinc finger protein 579)
- ZNF619 (zinc finger protein 619)
- ZNF766 (zinc finger protein 766)
- ZSCAN10 (zinc finger and SCAN domain containing 10)
